# OTUD5

Organism: Homo sapiens
Source: miEAA, miRTarBase mature

microRNAs (29):
- hsa-let-7e-5p
- hsa-miR-1260b
- hsa-miR-1909-3p
- hsa-miR-3120-3p
- hsa-miR-328-3p
- hsa-miR-339-5p
- hsa-miR-3612
- hsa-miR-4443
- hsa-miR-4651
- hsa-miR-4676-5p
- hsa-miR-4693-3p
- hsa-miR-4712-3p
- hsa-miR-505-3p
- hsa-miR-520a-5p
- hsa-miR-541-3p
- hsa-miR-575
- hsa-miR-608
- hsa-miR-6132
- hsa-miR-650
- hsa-miR-654-5p
- hsa-miR-664b-5p
- hsa-miR-6722-3p
- hsa-miR-6756-5p
- hsa-miR-6766-5p
- hsa-miR-6782-5p
- hsa-miR-6836-5p
- hsa-miR-6858-3p
- hsa-miR-6873-5p
- hsa-miR-885-3p
